abdominal ventral acute muscle 3 founder cell
Drosophila melanogaster, Alliance of Genome Resources curated wild-type expression

Muscle founder cell that generates an abdominal ventral acute muscle 3 fiber (Cox and Baylies, 2005).

Identifier: FBbt:01000597
Parent terms: is a muscle founder cell; part of embryonic abdominal segment

Genes expressed here (2):
- slou (slouch): (embryonic stage 11, immunohistochemistry) PMID:7557389; (embryonic stage 12, immunohistochemistry) PMID:7557389
- Poxm (Pox meso): (embryonic stage 12, immunohistochemistry) PMID:17942482
